# deactivation of mitotic spindle assembly checkpoint

Organism: Candida dubliniensis CD36
Source: Gene Ontology annotations
Aspect: biological process
Evidence codes: IEA electronic annotation

A positive regulation of the mitotic metaphase/anaphase transition that results from deactivation of the mitotic spindle assembly checkpoint.

Genes annotated directly (3):
- CD36_60210 (ubiquitin-conjugating protein): acts upstream of or within, IEA
- GLC7 (type 1 serine/threonine-protein phosphatase catalytic subunit): acts upstream of or within, IEA
- RTS1 (protein phosphatase 2A regulatory subunit): acts upstream of or within, IEA

Identifier: GO:1902426
Synonyms: mitotic spindle assembly checkpoint silencing; mitotic spindle assembly deactivation
Parent terms: is a negative regulation of mitotic spindle assembly checkpoint signaling
